GO term: inflammatory response
Species: Macaca mulatta
Database: Gene Ontology annotations
Description: The immediate defensive reaction (by vertebrate tissue) to infection or injury caused by chemical or physical agents. The process is characterized by local vasodilation, extravasation of plasma into intercellular spaces and accumulation of white blood cells and macrophages.
Identifier: GO:0006954
Parent terms: is a defense response
Child terms with annotated genes: leukocyte activation involved in inflammatory response (14); inflammatory response to antigenic stimulus (9); leukocyte migration involved in inflammatory response (9); acute inflammatory response (23); production of molecular mediator involved in inflammatory response (8); chronic inflammatory response (7); pyroptotic inflammatory response (21); inflammatory response to wounding (10); inflammasome-mediated signaling pathway (5); neuroinflammatory response (19)
Aspect: biological process
Evidence codes: IBA biological aspect of ancestor; IEA electronic annotation; ISS sequence or structural similarity

Genes annotated directly (8):
- AIF1 (allograft inflammatory factor 1): involved in, ISS
- CCL3 (chemokine (C-C motif) ligand 3): involved in, IBA; ISS
- CCRL2 (C-C motif chemokine receptor like 2): involved in, IBA; ISS
- CD40LG (CD40 ligand): involved in, IEA; ISS
- CHI3L1 (chitinase 3 like 1): involved in, IEA; ISS
- F2R (coagulation factor II thrombin receptor): involved in, ISS
- HYAL1 (hyaluronidase 1): involved in, IEA; ISS
- NLRP3 (NLR family pyrin domain containing 3): involved in, ISS

Genes annotated directly: involved in, IBA (59):
- LOC722294
- CCL1 (C-C motif chemokine ligand 1)
- CCL8 (C-C motif chemokine ligand 8)
- CCL23 (chemokine (C-C motif) ligand 23)
- CCL7 (C-C motif chemokine ligand 7)
- LOC722305
- TNFSF4 (TNF superfamily member 4)
- AGR2 (anterior gradient 2, protein disulphide isomerase family member)
- A2ML1 (alpha-2-macroglobulin like 1)
- CCL16 (C-C motif chemokine ligand 16)
- PPBP (pro-platelet basic protein)
- LOC716834
- LOC720345 (glutathione hydrolase 5 proenzyme)
- SPINK7 (serine peptidase inhibitor Kazal type 7)
- CCL13 (C-C motif chemokine ligand 13)
- IL13 (interleukin 13)
- LOC100423131 (lymphotactin)
- EPSTI1 (epithelial stromal interaction 1)
- CCL28 (C-C motif chemokine ligand 28)
- GPR141 (G protein-coupled receptor 141)
- CCL21 (C-C motif chemokine ligand 21)
- PF4 (platelet factor 4)
- CCL26 (C-C motif chemokine ligand 26)
- CCL5 (C-C motif chemokine ligand 5)
- CCL14 (C-C motif chemokine ligand 14)
- CCL25 (C-C motif chemokine ligand 25)
- CXCL10 (C-X-C motif chemokine ligand 10)
- TUSC2 (tumor suppressor 2, mitochondrial calcium regulator)
- CCL22 (C-C motif chemokine ligand 22)
- TAC1 (tachykinin precursor 1)
- CXCL6 (C-X-C motif chemokine ligand 6)
- CCL11 (C-C motif chemokine ligand 11)
- CCL15 (C-C motif chemokine ligand 15)
- PF4V1 (platelet factor 4 variant 1)
- CCL19 (C-C motif chemokine ligand 19)
- CX3CL1 (C-X3-C motif chemokine ligand 1)
- NOS2 (nitric oxide synthase 2)
- LOC100430627 (C-C motif chemokine 4)
- LOC114673087 (C-C motif chemokine 3-like 1)
- CD44 (CD44 molecule)
- LOC718594 (caspase recruitment domain-containing protein 8)
- LOC701946 (C-X-C motif chemokine 5)
- CCL2 (C-C motif chemokine ligand 2)
- CCL4L1 (chemokine (C-C motif) ligand 4-like 1)
- LAT (linker for activation of T cells)
- AGTR1 (angiotensin II receptor type 1)
- PTGER3 (prostaglandin E receptor 3)
- TBXA2R (thromboxane A2 receptor)
- XCL1 (chemokine (C motif) ligand 1)
- CELA1 (chymotrypsin like elastase 1)
- LOC100426537 (C-C motif chemokine 3-like)
- PLAA (phospholipase A2 activating protein)
- CXCL13 (C-X-C motif chemokine ligand 13)
- LOC718576
- CCL27 (C-C motif chemokine ligand 27)
- CXCL9 (C-X-C motif chemokine ligand 9)
- CXCL8 (C-X-C motif chemokine ligand 8)
- LOC100423954 (C-C motif chemokine 3-like 1)
- CCL18 (C-C motif chemokine ligand 18)

Genes annotated directly: involved in, IBA; IEA (20):
TNFRSF1A CCR1 IL37 TNFRSF4 IL38 IL1B NRROS IL6 IL36G IL1RN CCR3 ACKR1 CCR5 AGTR2 CCR2 ADAM8 IL36B IL36RN IL1A MAPKAPK2

Genes annotated directly: involved in, IEA (67):
- IL17A (interleukin 17A)
- BMP6 (bone morphogenetic protein 6)
- KRT16 (keratin 16)
- WNT5A (Wnt family member 5A)
- TRIM14 (tripartite motif containing 14)
- KIT (KIT proto-oncogene, receptor tyrosine kinase)
- STK39 (serine/threonine kinase 39)
- IL17B (interleukin 17B)
- IKBKB (inhibitor of nuclear factor kappa B kinase subunit beta)
- MTOR (mechanistic target of rapamycin kinase)
- C5 (complement C5)
- HRH4 (histamine receptor H4)
- EPX (eosinophil peroxidase)
- IL17F (interleukin 17F)
- GATA3 (GATA binding protein 3)
- IL33R (interleukin 33 receptor)
- MAP3K20 (mitogen-activated protein kinase kinase kinase 20)
- VCAM1 (vascular cell adhesion molecule 1)
- ACER3 (alkaline ceramidase 3)
- BDKRB2 (bradykinin receptor B2)
- CHUK (component of inhibitor of nuclear factor kappa B kinase complex)
- CUL3 (cullin 3)
- CFH (complement factor H)
- KDM4D (lysine demethylase 4D)
- ANXA1 (annexin A1)
- PJA2 (praja ring finger ubiquitin ligase 2)
- IL17D (interleukin 17D)
- HYAL3 (hyaluronidase 3)
- TRAF3IP2 (TRAF3 interacting protein 2)
- SCN11A (sodium voltage-gated channel alpha subunit 11)
- IL17C (interleukin 17C)
- LOC721200 (complement C4-A)
- LOXL3 (lysyl oxidase like 3)
- USP14 (ubiquitin specific peptidase 14)
- ODAM (odontogenic, ameloblast associated)
- NAMPT (nicotinamide phosphoribosyltransferase)
- BDKRB1 (bradykinin receptor B1)
- VNN1 (vanin 1)
- TSPAN18 (tetraspanin 18)
- BMPR1B (bone morphogenetic protein receptor type 1B)
- LYN (LYN proto-oncogene, Src family tyrosine kinase)
- BMP2 (bone morphogenetic protein 2)
- C4B (complement C4B (Chido/Rodgers blood group))
- WNK4 (WNK lysine deficient protein kinase 4)
- PXK (PX domain containing serine/threonine kinase like)
- DPEP1 (dipeptidase 1)
- RARRES2 (retinoic acid receptor responder 2)
- LOC717978
- CXCR6 (C-X-C motif chemokine receptor 6)
- ELF3 (E74 like ETS transcription factor 3)
- TNFRSF1B (TNF receptor superfamily member 1B)
- CXCR3 (C-X-C motif chemokine receptor 3)
- CCR4 (C-C motif chemokine receptor 4)
- TNF (tumor necrosis factor)
- CCR7 (C-C motif chemokine receptor 7)
- TAB2 (TGF-beta activated kinase 1 (MAP3K7) binding protein 2)
- LOC706568 (caspase-1)
- THBS1 (thrombospondin 1)
- SMAD1 (SMAD family member 1)
- FBN1 (fibrillin 1)
- RELA (RELA proto-oncogene, NF-kB subunit)
- CD36 (CD36 molecule)
- BLOC1S6 (biogenesis of lysosomal organelles complex 1 subunit 6)
- LOC723314
- CYBA (cytochrome b-245 alpha chain)
- MAP3K7 (mitogen-activated protein kinase kinase kinase 7)
- MEFV (MEFV innate immunity regulator, pyrin)

Genes annotated directly: involved in, IEA; IBA (7):
- MFHAS1 (multifunctional ROCO family signaling regulator 1)
- PYCARD (PYD and CARD domain containing)
- IL18 (interleukin 18)
- IL36A (interleukin 36 alpha)
- NLRP1 (NLR family pyrin domain containing 1)
- AFAP1L2 (actin filament associated protein 1 like 2)
- TLR4 (toll like receptor 4)

Further genes annotated to more specific terms (79):
ACVR1, ADAM17, ADCY1, AGER, AHSG, AIM2, ALOX5, ANO6, APCS, APIP, APP, AZU1, C2CD4A, C2CD4B, C5AR1, CASP3, CASP4, CASP5, CASP6, CASP7, CASP8, CCDC92, CD6, CD83, CHIA,
CLU, CRP, CX3CR1, ELANE, F12, F3, FCER1A, FCER1G, FCGR1A, FCGR2A, FCGR3, FFAR2, GRN, GSDMA, GSDMC, GSDMD, GSDME, GSTCD, GZMA, GZMB, HIF1A, HMGB2, HMOX1, IFI27, IFNG,
IFNGR1, IL33, IL4R, INS, ITIH4, JAK2, LBP, MAPK9, MDK, NAIP, NINJ1, NLRC4, NLRP6, NR3C1, NXPE3, ORM1, PSEN1, PTN, S100A8, S100A9, SLC18A2, SNAP23, SOD3, SYK, TLR3,
TREM2, TRIM21, TYROBP, VPS54
